# retinitis pigmentosa 72

Organism: Rattus norvegicus
Source: Rat Genome Database disease ontology annotations
Evidence codes: ISO sequence orthology

A retinitis pigmentosa that has material basis in mutation in the ZNF408 gene on chromosome 11p11.

Genes annotated directly (1):
- Znf408 (zinc finger protein 408): ISO from OMIM; ISO from ClinVar PMID:25741868

Identifier: DOID:0110395
Synonyms: RP72
Parent terms: is a autosomal recessive disease; is a retinitis pigmentosa
